Organism: Homo sapiens
Source: miEAA, NPInter mature

microRNAs (1):
hsa-miR-7-2-3p

microRNA set: NONHSAG039051
